Structure: perirhinal cortex
Species: Mus musculus
Database: Alliance of Genome Resources curated wild-type expression
Identifier: EMAPA:35682
Parent terms: is a neocortex region
Aspect: anatomical structure

Genes expressed here (12):
- Med1 (mediator complex subunit 1): (TS28, RNA in situ) PMID:12270043
- Elmo2 (engulfment and cell motility 2): (TS28, RNA in situ) PMID:31521773
- Slc29a4 (solute carrier family 29 (nucleoside transporters), member 4): (TS28, RNA in situ) PMID:17408864
- Adam11 (a disintegrin and metallopeptidase domain 11): (TS28, RNA in situ) PMID:12088751
- Efna5 (ephrin A5): (TS26, immunohistochemistry) PMID:20738842
- Tuba8 (tubulin, alpha 8): (TS27, RNA in situ) PMID:19896110
- Kmt5b (lysine methyltransferase 5B): (TS28, RNA in situ) PMID:36897941
- Usp8 (ubiquitin specific peptidase 8): (TS27, immunohistochemistry) PMID:20633544
- Wfs1 (wolframin ER transmembrane glycoprotein): (TS28, RNA in situ) PMID:24694561; (TS27, RNA in situ) PMID:24694561
- Elmo3 (engulfment and cell motility 3): (TS28, RNA in situ) PMID:31521773
- Elmo1 (engulfment and cell motility 1): (TS28, RNA in situ) PMID:31521773
- Ahi1 (Abelson helper integration site 1): (TS27, immunohistochemistry) PMID:18785627; (TS28, immunohistochemistry) PMID:18785627
